Transcription factor: RTG1 (Rtg1p)
Organism: Saccharomyces cerevisiae
Source: TFLink, small- and large-scale evidence

Targets (240):
AAH1, ACA1, ACO1, ACO2, ACP1, ADH7, ADY2, AFG2, AGA1, AGA2, AGP1, AIM25, AIM3, ALD2, ALD5, APL6, ARF1, ARO9, ARV1, ATG18, ATG31, ATG33, ATO2, ATO3, ATP25,
BAS1, BIO2, BNA4, BRE1, BRN1, CAR1, CBK1, CFD1, CIT1, CIT2, COA1, COQ5, COR1, COX1, COX2, COX3, COX6, CPR2, CPR3, CRR1, CSN9, CTR2, CYT1, DAD1, DAL80,
DAP2, DDI1, DIP5, DLD3, DLT1, DOM34, DPP1, EAR1, EKI1, ENV11, ERG26, ESP1, FES1, FHN1, FKH2, FLO1, FLO11, FPR1, FRE7, FUI1, FUS1, FZF1, GAL11, GAP1, GCR1,
GLY1, GRX8, GYL1, HAP4, HIF1, HIR2, HMF1, HMRA2, HMS1, HSC82, HSP82, HXT2, HXT4, IDH1, IDH2, IMD2, IMD3, INH1, INO1, INP54, IPK1, IRC18, IRC24, ISD11, ISY1,
IZH2, IZH3, IZH4, KAR2, KNH1, LCB5, LEE1, LEU1, LIN1, LOH1, LSB6, LSC1, MAG1, MAK32, MBA1, MBF1, MCH5, MDH1, MDJ1, MFA1, MIG3, MMT1, MRPS9, MSH3, MSO1,
MTF1, MYO4, NCA2, NET1, NOP9, NRG1, OCA4, PAC11, PDH1, PDR15, PDR3, PDR5, PEP4, PEP7, PET111, PEX11, PEX3, PEX32, PEX34, PEX8, PHD1, PHM6, PHO11, PHO12, PHO5,
PHO84, PHO86, PHO89, PIR5, POP7, PPH22, PRP22, PRP3, PRX1, PST2, PTC5, PTR2, PUT1, PUT2, PYC1, QCR7, RAD61, REC104, RGS2, RIF1, RLP7, RMD6, RPB7, RPC11, RPL18A,
RPL20A, RPO41, RRT12, RTG1, RTG3, RTR1, SAP1, SAP190, SAS4, SAS5, SDH2, SEC21, SEC8, SEY1, SGE1, SHY1, SIP2, SIS1, SKS1, SLA1, SLH1, SLU7, SMB1, SMF1, SPB1,
SPE4, SPL2, SPS2, SRP1, SRX1, STB3, STB4, STE2, STI1, SUA5, SUC2, SWI1, TAF7, TAL1, TIM11, TIM17, TIR1, TIS11, TMT1, TOR2, TRM732, TVP23, TY1B-DR3, UBP11, UGA1,
UPF3, URA10, URA3, VID24, VPS55, VPS63, WHI2, YDJ1, YOX1, YPQ1, YPS5, YPT6, YSH1, YTA12, ZPR1
